Organism: Homo sapiens
Source: Enrichr library GO Biological Process 2026
Set type: genes annotated to a Gene Ontology biological process
Resource: http://www.geneontology.org/

Genes (62):
- AANAT (aralkylamine N-acetyltransferase)
- BRSK1 (BR serine/threonine kinase 1)
- CCAR2 (cell cycle and apoptosis regulator 2)
- CDKN2D (cyclin dependent kinase inhibitor 2D)
- CIRBP (cold inducible RNA binding protein)
- CLOCK (clock circadian regulator)
- COPS3 (COP9 signalosome subunit 3)
- CPT1B (carnitine palmitoyltransferase 1B)
- CRY1 (cryptochrome circadian regulator 1)
- CRY2 (cryptochrome circadian regulator 2)
- DCT (dopachrome tautomerase)
- DDB2 (damage specific DNA binding protein 2)
- DRD2 (dopamine receptor D2)
- DTL (denticleless E3 ubiquitin protein ligase adapter)
- ELANE (elastase, neutrophil expressed)
- ERCC3 (ERCC excision repair 3, TFIIH core complex helicase subunit)
- ERCC4 (ERCC excision repair 4, endonuclease catalytic subunit)
- ERCC5 (ERCC excision repair 5, endonuclease)
- ERCC8 (ERCC excision repair 8, CSA ubiquitin ligase complex subunit)
- FECH (ferrochelatase)
- GNAT1 (G protein subunit alpha transducin 1)
- GPR52 (G protein-coupled receptor 52)
- GPR88 (G protein-coupled receptor 88)
- GTF2H2 (general transcription factor IIH subunit 2)
- MAP2K7 (mitogen-activated protein kinase kinase 7)
- MAP4K3 (mitogen-activated protein kinase kinase kinase kinase 3)
- MAPK10 (mitogen-activated protein kinase 10)
- MAPK8 (mitogen-activated protein kinase 8)
- MEN1 (menin 1)
- MSH6 (mutS homolog 6)
- OPN1LW (opsin 1, long wave sensitive)
- OPN1MW (opsin 1, medium wave sensitive)
- OPN1MW2 (opsin 1, medium wave sensitive 2)
- OPN1MW3 (opsin 1, medium wave sensitive 3)
- OPN1SW (opsin 1, short wave sensitive)
- OPN3 (opsin 3)
- OPN4 (opsin 4)
- OPN5 (opsin 5)
- PCLAF (PCNA clamp associated factor)
- POLD1 (DNA polymerase delta 1, catalytic subunit)
- PRIMPOL (primase and DNA directed polymerase)
- RGR (retinal G protein coupled receptor)
- RHO (rhodopsin)
- RPAIN (RPA interacting protein)
- RRH (retinal pigment epithelium-derived rhodopsin homolog)
- SERPINB13 (serpin family B member 13)
- SIRT6 (sirtuin 6)
- SLC24A1 (solute carrier family 24 member 1)
- SLC24A2 (solute carrier family 24 member 2)
- SLC24A4 (solute carrier family 24 member 4)
- SPRTN (SprT-like N-terminal domain)
- TP53I13 (tumor protein p53 inducible protein 13)
- TRIM32 (tripartite motif containing 32)
- TRPM1 (transient receptor potential cation channel subfamily M member 1)
- TYR (tyrosinase)
- UBE2A (ubiquitin conjugating enzyme E2 A)
- UBE2B (ubiquitin conjugating enzyme E2 B)
- UBE4B (ubiquitination factor E4B)
- USF1 (upstream transcription factor 1)
- USP1 (ubiquitin specific peptidase 1)
- UVSSA (UV stimulated scaffold protein A)
- ZRANB3 (zinc finger RANBP2-type containing 3)

Gene set: Response to Light Stimulus (GO:0009416)
